SCAMP2
Homo sapiens, miEAA, miRTarBase mature

microRNAs (70):
hsa-let-7a-2-3p, hsa-let-7c-3p, hsa-let-7g-3p, hsa-miR-106a-5p, hsa-miR-106b-5p, hsa-miR-1200, hsa-miR-124-3p, hsa-miR-1256, hsa-miR-1291, hsa-miR-1301-3p, hsa-miR-130b-3p, hsa-miR-17-5p, hsa-miR-181a-5p, hsa-miR-181b-5p, hsa-miR-181c-5p, hsa-miR-181d-5p, hsa-miR-18a-3p, hsa-miR-1914-3p, hsa-miR-20a-5p, hsa-miR-20b-5p, hsa-miR-23a-3p, hsa-miR-24-3p, hsa-miR-3140-5p, hsa-miR-3173-5p, hsa-miR-3184-5p,
hsa-miR-328-3p, hsa-miR-3667-3p, hsa-miR-3714, hsa-miR-378a-5p, hsa-miR-3929, hsa-miR-3944-5p, hsa-miR-423-5p, hsa-miR-4262, hsa-miR-4478, hsa-miR-4660, hsa-miR-4709-3p, hsa-miR-4716-3p, hsa-miR-4723-5p, hsa-miR-4766-5p, hsa-miR-493-5p, hsa-miR-5047, hsa-miR-5194, hsa-miR-519a-3p, hsa-miR-519b-3p, hsa-miR-519c-3p, hsa-miR-519d-3p, hsa-miR-526b-3p, hsa-miR-5698, hsa-miR-605-3p, hsa-miR-6734-5p,
hsa-miR-6738-5p, hsa-miR-6752-3p, hsa-miR-6765-3p, hsa-miR-6775-3p, hsa-miR-6794-5p, hsa-miR-6799-3p, hsa-miR-6808-5p, hsa-miR-6851-3p, hsa-miR-6854-5p, hsa-miR-6870-5p, hsa-miR-6886-3p, hsa-miR-6893-5p, hsa-miR-7-5p, hsa-miR-7111-5p, hsa-miR-7160-5p, hsa-miR-744-5p, hsa-miR-892c-5p, hsa-miR-93-5p, hsa-miR-938, hsa-miR-940
